P7.papr
Caenorhabditis elegans, Alliance of Genome Resources curated wild-type expression

Right daughter cell of P7.pap, fuses into hermaphrodite vulC syncytium.

Identifier: WBbt:0004436
Parent terms: is a vulval syncytia precursor

Genes expressed here (5):
- perm-5 (PERMeable eggshell): (Nematoda Life Stage, in situ reporter) PMID:11997343
- nhr-57 (Nuclear hormone receptor family member nhr-57): (Nematoda Life Stage, in situ reporter) PMID:31126994
- W05B10.4 (Ras-associating domain-containing protein): (Nematoda Life Stage, in situ reporter) PMID:11997343
- R12E2.7 (uncharacterized protein): (Nematoda Life Stage, in situ reporter) PMID:11997343
- mab-5 (Homeobox protein mab-5): (Nematoda Life Stage, immunohistochemistry) PMID:8103754
